Elevated expression in Astrocytes (cell type) (part 1 of 2)
Homo sapiens, Human Protein Atlas

Genes (1161):
- AARSD1 (alanyl-tRNA synthetase domain containing 1): (group enriched, 18.3 nCPM)
- ABCB6 (ATP binding cassette subfamily B member 6 (LAN blood group)): (group enriched, 16.8 nCPM)
- ABCC8: (cell type enhanced, 40.8 nCPM)
- ABCC9: (cell type enhanced, 84.4 nCPM)
- ABCD2: (cell type enhanced, 115.3 nCPM)
- ABCF2: (group enriched, 10.2 nCPM)
- ABHD16A: (group enriched, 14.6 nCPM)
- ABLIM1 (actin binding LIM protein 1): (cell type enhanced, 1411.4 nCPM)
- ABR: (cell type enhanced, 284.4 nCPM)
- AC011043.1: (cell type enhanced, 23.1 nCPM)
- AC145212.1: (group enriched, 77.3 nCPM)
- ACACA: (cell type enhanced, 226.0 nCPM)
- ACAD11: (cell type enhanced, 78.5 nCPM)
- ACBD7: (cell type enhanced, 33.0 nCPM)
- ACOT11: (cell type enhanced, 317.1 nCPM)
- ACOT4: (cell type enhanced, 1.3 nCPM)
- ACOT6: (cell type enhanced, 5.4 nCPM)
- ACP6: (cell type enhanced, 90.9 nCPM)
- ACSBG1: (cell type enhanced, 363.2 nCPM)
- ACSL6: (cell type enhanced, 4.2 nCPM)
- ACSS1 (acyl-CoA synthetase short chain family member 1): (cell type enhanced, 348.8 nCPM)
- ACSS3: (cell type enhanced, 266.2 nCPM)
- ADAMTS13: (cell type enhanced, 19.6 nCPM)
- ADAMTS17: (cell type enhanced, 219.0 nCPM)
- ADCY2: (cell type enhanced, 1338.0 nCPM)
- ADCY8: (cell type enhanced, 365.7 nCPM)
- ADCYAP1R1: (cell type enhanced, 95.3 nCPM)
- ADGRA3: (cell type enhanced, 373.6 nCPM)
- ADGRB1: (cell type enhanced, 60.4 nCPM)
- ADGRB2: (cell type enhanced, 22.1 nCPM)
- ADGRB3: (cell type enhanced, 2909.0 nCPM)
- ADGRL1: (cell type enhanced, 41.8 nCPM)
- ADGRL3: (cell type enhanced, 1637.4 nCPM)
- ADGRV1: (cell type enhanced, 3318.0 nCPM)
- ADHFE1: (cell type enhanced, 80.2 nCPM)
- ADORA1: (cell type enhanced, 30.3 nCPM)
- ADRA1A: (cell type enhanced, 187.4 nCPM)
- ADRB1: (cell type enhanced, 20.3 nCPM)
- AGAP5: (cell type enhanced, 12.1 nCPM)
- AGAP6: (cell type enhanced, 13.6 nCPM)
- AGPAT1 (1-acylglycerol-3-phosphate O-acyltransferase 1): (cell type enhanced, 11.9 nCPM)
- AGPAT5: (cell type enhanced, 70.7 nCPM)
- AHCYL1: (cell type enhanced, 530.4 nCPM)
- AHCYL2: (cell type enhanced, 700.0 nCPM)
- AIFM3: (cell type enhanced, 15.9 nCPM)
- AIRE: (cell type enhanced, 1.1 nCPM)
- AKNAD1: (cell type enhanced, 37.1 nCPM)
- AKT3: (cell type enhanced, 670.6 nCPM)
- AL161785.2: (cell type enhanced, 13.5 nCPM)
- ALDH1L1: (cell type enhanced, 167.1 nCPM)
- ALDOA: (cell type enhanced, 79.9 nCPM)
- ALDOC: (group enriched, 106.1 nCPM)
- ALG9: (cell type enhanced, 22.1 nCPM)
- ALKBH6: (cell type enhanced, 9.2 nCPM)
- AMER2: (group enriched, 131.8 nCPM)
- AMOT: (cell type enhanced, 93.6 nCPM)
- AMT: (cell type enhanced, 18.3 nCPM)
- AMZ2: (cell type enhanced, 471.8 nCPM)
- ANGPTL4: (cell type enhanced, 218.8 nCPM)
- ANK2: (cell type enhanced, 1654.3 nCPM)
- ANKDD1A: (cell type enhanced, 291.3 nCPM)
- ANKFN1: (cell type enhanced, 339.8 nCPM)
- ANKHD1 (ankyrin repeat and KH domain containing 1): (group enriched, 169.8 nCPM)
- ANKRD24: (cell type enhanced, 17.5 nCPM)
- ANO8 (anoctamin 8): (cell type enhanced, 111.1 nCPM)
- ANOS1: (cell type enhanced, 154.5 nCPM)
- AP3S2: (cell type enhanced, 53.3 nCPM)
- APBA2: (cell type enhanced, 145.8 nCPM)
- APC: (cell type enhanced, 738.9 nCPM)
- APC2: (cell type enhanced, 176.9 nCPM)
- APCDD1: (cell type enhanced, 176.9 nCPM)
- APLN: (cell type enhanced, 7.7 nCPM)
- APLNR: (group enriched, 21.7 nCPM)
- AQP4: (cell type enhanced, 742.9 nCPM)
- ARAP2: (cell type enhanced, 501.3 nCPM)
- ARHGAP17: (cell type enhanced, 47.8 nCPM)
- ARHGAP23: (cell type enhanced, 40.6 nCPM)
- ARHGAP31: (cell type enhanced, 208.3 nCPM)
- ARHGAP8: (cell type enhanced, 10.1 nCPM)
- ARHGEF10: (group enriched, 147.7 nCPM)
- ARHGEF26: (group enriched, 341.7 nCPM)
- ARHGEF4: (cell type enhanced, 541.1 nCPM)
- ARHGEF6: (cell type enhanced, 114.3 nCPM)
- ARL17B: (cell type enhanced, 169.8 nCPM)
- ARMH1 (armadillo like helical domain containing 1): (cell type enhanced, 121.3 nCPM)
- ARNT2: (cell type enhanced, 368.8 nCPM)
- ARSF: (cell type enhanced, 21.1 nCPM)
- ARVCF: (cell type enhanced, 36.6 nCPM)
- AS3MT: (cell type enhanced, 13.8 nCPM)
- ASAP3: (cell type enhanced, 62.2 nCPM)
- ASB3: (cell type enhanced, 874.7 nCPM)
- ASIC1: (cell type enhanced, 43.4 nCPM)
- ASNS: (cell type enhanced, 18.6 nCPM)
- ASPNAT: (cell type enhanced, 172.6 nCPM)
- ASPRV1: (cell type enhanced, 2.8 nCPM)
- ASTN1: (cell type enhanced, 301.6 nCPM)
- ASTN2: (cell type enhanced, 734.8 nCPM)
- ATAT1: (cell type enhanced, 24.1 nCPM)
- ATF6B: (cell type enhanced, 28.1 nCPM)
- ATF7 (activating transcription factor 7): (cell type enhanced, 148.1 nCPM)
- ATG9A: (cell type enhanced, 16.3 nCPM)
- ATP13A4: (cell type enhanced, 640.7 nCPM)
- ATP1A2: (cell type enhanced, 818.3 nCPM)
- ATP1B2: (group enriched, 353.1 nCPM)
- ATP6V0C: (cell type enhanced, 56.4 nCPM)
- ATP6V1G2: (cell type enhanced, 9.3 nCPM)
- ATXN7L2: (cell type enhanced, 8.5 nCPM)
- B3GALNT2: (cell type enhanced, 69.6 nCPM)
- B3GAT1: (cell type enhanced, 42.1 nCPM)
- B3GAT2: (cell type enhanced, 70.4 nCPM)
- B4GALNT4: (cell type enhanced, 180.2 nCPM)
- BAALC: (cell type enhanced, 293.3 nCPM)
- BABAM1: (cell type enhanced, 14.9 nCPM)
- BBOX1: (cell type enhanced, 122.3 nCPM)
- BBS1: (group enriched, 35.8 nCPM)
- BBS2: (cell type enhanced, 221.5 nCPM)
- BBS5: (cell type enhanced, 31.9 nCPM)
- BCAN: (group enriched, 169.7 nCPM)
- BCAP29: (cell type enhanced, 55.5 nCPM)
- BCKDHA: (cell type enhanced, 8.5 nCPM)
- BCL2L14: (cell type enhanced, 38.5 nCPM)
- BDH1: (cell type enhanced, 47.1 nCPM)
- BGLAP: (cell type enhanced, 2.6 nCPM)
- BIVM: (group enriched, 50.6 nCPM)
- BKGD (beta-keto-L-gulonate decarboxylase): (cell type enhanced, 49.5 nCPM)
- BLOC1S5: (cell type enhanced, 3.1 nCPM)
- BMP2K: (cell type enhanced, 433.2 nCPM)
- BMP7: (cell type enhanced, 112.8 nCPM)
- BMPR1B: (cell type enhanced, 723.5 nCPM)
- BOLA2B: (cell type enhanced, 4.3 nCPM)
- BORCS5: (cell type enhanced, 57.5 nCPM)
- BORCS7: (cell type enhanced, 22.6 nCPM)
- BRINP1: (cell type enhanced, 322.4 nCPM)
- BRINP2: (cell type enhanced, 175.9 nCPM)
- BRINP3: (cell type enhanced, 374.6 nCPM)
- BRME1: (cell type enhanced, 3.0 nCPM)
- BRSK1: (cell type enhanced, 24.8 nCPM)
- BRSK2: (cell type enhanced, 30.1 nCPM)
- BTBD17: (cell type enhanced, 9.6 nCPM)
- BTBD7 (BTB domain containing 7): (cell type enhanced, 142.5 nCPM)
- BX664615.2: (cell type enhanced, 3.4 nCPM)
- C11orf52: (cell type enhanced, 1.5 nCPM)
- C1GALT1C1: (cell type enhanced, 5.6 nCPM)
- C1QTNF3: (cell type enhanced, 10.5 nCPM)
- C1QTNF4 (C1q and TNF related 4): (cell type enhanced, 48.0 nCPM)
- C1QTNF8: (cell type enhanced, 2.2 nCPM)
- C1R: (cell type enhanced, 9.6 nCPM)
- C2orf72: (cell type enhanced, 233.5 nCPM)
- C3orf70: (cell type enhanced, 82.4 nCPM)
- C6orf47: (cell type enhanced, 4.4 nCPM)
- C7orf25 (chromosome 7 open reading frame 25): (group enriched, 5.7 nCPM)
- CABLES1: (cell type enhanced, 533.9 nCPM)
- CACFD1: (cell type enhanced, 7.9 nCPM)
- CACHD1: (cell type enhanced, 546.1 nCPM)
- CACNA1C: (cell type enhanced, 180.2 nCPM)
- CACNB1: (cell type enhanced, 30.7 nCPM)
- CADM1 (cell adhesion molecule 1): (cell type enhanced, 1468.7 nCPM)
- CADM2: (cell type enhanced, 3145.8 nCPM)
- CAMK2B: (cell type enhanced, 106.4 nCPM)
- CAMK2G: (cell type enhanced, 637.6 nCPM)
- CARMIL1: (cell type enhanced, 948.4 nCPM)
- CARMIL3: (group enriched, 9.4 nCPM)
- CASKIN1: (cell type enhanced, 68.7 nCPM)
- CASP8AP2: (cell type enhanced, 34.6 nCPM)
- CATSPERQ: (cell type enhanced, 3.3 nCPM)
- CBARP: (cell type enhanced, 24.4 nCPM)
- CBS: (group enriched, 4.3 nCPM)
- CBY3: (cell type enhanced, 1.9 nCPM)
- CC2D1A: (cell type enhanced, 46.1 nCPM)
- CC2D2B: (cell type enhanced, 83.7 nCPM)
- CCDC13: (cell type enhanced, 5.9 nCPM)
- CCDC144A: (cell type enhanced, 56.6 nCPM)
- CCDC163: (cell type enhanced, 17.8 nCPM)
- CCDC85A: (cell type enhanced, 69.9 nCPM)
- CCR6: (cell type enhanced, 1.2 nCPM)
- CD38 (CD38 molecule): (cell type enhanced, 200.6 nCPM)
- CDH10: (cell type enhanced, 230.6 nCPM)
- CDH11 (cadherin 11): (cell type enhanced, 145.3 nCPM)
- CDH2: (cell type enhanced, 308.9 nCPM)
- CDH20: (cell type enhanced, 2068.4 nCPM)
- CDH24: (cell type enhanced, 14.4 nCPM)
- CDH4: (cell type enhanced, 217.7 nCPM)
- CDHR3: (cell type enhanced, 359.4 nCPM)
- CDIP1: (cell type enhanced, 48.2 nCPM)
- CDK3: (cell type enhanced, 7.0 nCPM)
- CDK5RAP3: (cell type enhanced, 69.6 nCPM)
- CDRT4: (cell type enhanced, 55.1 nCPM)
- CELF6: (cell type enhanced, 1.1 nCPM)
- CENATAC: (cell type enhanced, 63.8 nCPM)
- CEND1: (cell type enhanced, 16.3 nCPM)
- CEP170: (cell type enhanced, 117.7 nCPM)
- CEP43: (cell type enhanced, 56.5 nCPM)
- CEP63: (cell type enhanced, 55.9 nCPM)
- CERS1: (cell type enhanced, 377.9 nCPM)
- CFP: (cell type enhanced, 2.5 nCPM)
- CHD1L: (cell type enhanced, 62.1 nCPM)
- CHD4: (cell type enhanced, 83.4 nCPM)
- CHKB: (cell type enhanced, 37.0 nCPM)
- CHL1: (cell type enhanced, 381.5 nCPM)
- CHMP4A: (group enriched, 11.9 nCPM)
- CHN1: (cell type enhanced, 209.3 nCPM)
- CHRD (chordin): (cell type enhanced, 12.7 nCPM)
- CHRDL1: (cell type enhanced, 55.9 nCPM)
- CHRNB1: (cell type enhanced, 6.8 nCPM)
- CHST1: (cell type enhanced, 61.0 nCPM)
- CHST10 (carbohydrate sulfotransferase 10): (cell type enhanced, 29.2 nCPM)
- CLCN2: (cell type enhanced, 23.0 nCPM)
- CLEC4A: (cell type enhanced, 4.4 nCPM)
- CLK2: (cell type enhanced, 17.9 nCPM)
- CLN3: (cell type enhanced, 13.0 nCPM)
- CMC2: (cell type enhanced, 77.9 nCPM)
- CMTR2: (cell type enhanced, 22.2 nCPM)
- CNKSR2: (cell type enhanced, 217.8 nCPM)
- CNTFR: (cell type enhanced, 76.2 nCPM)
- CNTN1: (cell type enhanced, 1182.0 nCPM)
- CNTNAP3B (contactin associated protein family member 3B): (cell type enhanced, 84.5 nCPM)
- COG5: (cell type enhanced, 202.6 nCPM)
- COL11A1 (collagen type XI alpha 1 chain): (cell type enhanced, 91.8 nCPM)
- COL11A2: (cell type enhanced, 6.0 nCPM)
- COL16A1: (cell type enhanced, 146.2 nCPM)
- COL5A3: (cell type enhanced, 539.1 nCPM)
- COLGALT2: (cell type enhanced, 57.1 nCPM)
- COQ8A: (cell type enhanced, 20.6 nCPM)
- CORO7: (cell type enhanced, 10.0 nCPM)
- CPAMD8: (cell type enhanced, 75.0 nCPM)
- CPE: (cell type enhanced, 1098.3 nCPM)
- CPEB1: (cell type enhanced, 24.9 nCPM)
- CPNE6: (cell type enhanced, 29.2 nCPM)
- CPT1B: (cell type enhanced, 12.8 nCPM)
- CRB1: (cell type enhanced, 465.6 nCPM)
- CRB2: (cell type enhanced, 68.2 nCPM)
- CRELD1: (cell type enhanced, 42.5 nCPM)
- CRIP3: (cell type enhanced, 7.2 nCPM)
- CRLS1: (cell type enhanced, 41.0 nCPM)
- CSGALNACT1: (cell type enhanced, 889.5 nCPM)
- CSPG5: (cell type enhanced, 83.5 nCPM)
- CTIF: (cell type enhanced, 165.2 nCPM)
- CTNNA2: (cell type enhanced, 4909.1 nCPM)
- CTNND2: (cell type enhanced, 4013.2 nCPM)
- CTRL: (cell type enhanced, 3.9 nCPM)
- CTSO (cathepsin O): (cell type enhanced, 23.8 nCPM)
- CTTN: (cell type enhanced, 99.9 nCPM)
- CTXND1: (cell type enhanced, 128.9 nCPM)
- CYP21A2 (cytochrome P450 family 21 subfamily A member 2): (cell type enhanced, 1.3 nCPM)
- CYP46A1 (cytochrome P450 family 46 subfamily A member 1): (cell type enhanced, 89.0 nCPM)
- CYP4F11: (cell type enhanced, 16.1 nCPM)
- CYP4V2: (cell type enhanced, 68.3 nCPM)
- DAAM2: (cell type enhanced, 482.1 nCPM)
- DACT3: (cell type enhanced, 16.3 nCPM)
- DBX2: (group enriched, 17.4 nCPM)
- DCAF11: (cell type enhanced, 13.4 nCPM)
- DCAF15: (cell type enhanced, 13.7 nCPM)
- DCAF7: (cell type enhanced, 46.3 nCPM)
- DCHS1: (cell type enhanced, 15.7 nCPM)
- DCHS2: (cell type enhanced, 115.2 nCPM)
- DCLK1: (cell type enhanced, 537.6 nCPM)
- DCLK2: (cell type enhanced, 1117.2 nCPM)
- DCP1B: (cell type enhanced, 55.3 nCPM)
- DDAH1: (cell type enhanced, 423.4 nCPM)
- DDR1: (cell type enhanced, 91.8 nCPM)
- DDX39B: (group enriched, 85.3 nCPM)
- DDX47: (cell type enhanced, 10.1 nCPM)
- DDX51: (cell type enhanced, 10.7 nCPM)
- DECR2: (cell type enhanced, 6.7 nCPM)
- DEMA1: (cell type enhanced, 16.6 nCPM)
- DENND11: (cell type enhanced, 48.5 nCPM)
- DEPDC5: (group enriched, 33.3 nCPM)
- DET1: (cell type enhanced, 10.2 nCPM)
- DGAT1: (cell type enhanced, 19.0 nCPM)
- DGKG: (cell type enhanced, 529.5 nCPM)
- DHRS1: (cell type enhanced, 13.2 nCPM)
- DHRS11: (cell type enhanced, 6.0 nCPM)
- DIABLO: (cell type enhanced, 13.0 nCPM)
- DISP3: (cell type enhanced, 35.6 nCPM)
- DLG5: (cell type enhanced, 49.7 nCPM)
- DLL1: (cell type enhanced, 22.6 nCPM)
- DNAAF4: (cell type enhanced, 39.0 nCPM)
- DNAH7: (cell type enhanced, 361.4 nCPM)
- DNAJC28: (cell type enhanced, 3.0 nCPM)
- DNASE1L2: (cell type enhanced, 3.7 nCPM)
- DOCK4: (cell type enhanced, 1167.0 nCPM)
- DOCK7: (cell type enhanced, 532.4 nCPM)
- DOK5: (cell type enhanced, 146.5 nCPM)
- DPF3: (cell type enhanced, 200.4 nCPM)
- DPP10: (group enriched, 7509.2 nCPM)
- DRC11: (cell type enhanced, 369.9 nCPM)
- DTNA: (cell type enhanced, 3051.9 nCPM)
- DUS4L: (cell type enhanced, 7.8 nCPM)
- DUSP14: (cell type enhanced, 4.9 nCPM)
- DUSP16 (dual specificity phosphatase 16): (cell type enhanced, 49.2 nCPM)
- DYRK1B: (cell type enhanced, 8.4 nCPM)
- ECE2: (cell type enhanced, 16.5 nCPM)
- EDC4: (cell type enhanced, 12.3 nCPM)
- EDNRB: (cell type enhanced, 304.8 nCPM)
- EEF2K: (cell type enhanced, 60.0 nCPM)
- EFEMP1: (cell type enhanced, 475.1 nCPM)
- EFNA4: (cell type enhanced, 1.7 nCPM)
- EFR3B: (cell type enhanced, 207.7 nCPM)
- EGFL8: (cell type enhanced, 15.0 nCPM)
- EGLN1: (cell type enhanced, 54.5 nCPM)
- EHMT2: (cell type enhanced, 32.9 nCPM)
- EIF4A1: (cell type enhanced, 51.5 nCPM)
- ELAVL3: (group enriched, 40.7 nCPM)
- ELOVL2 (ELOVL fatty acid elongase 2): (cell type enhanced, 129.2 nCPM)
- EMID1: (cell type enhanced, 107.6 nCPM)
- EML6: (cell type enhanced, 193.3 nCPM)
- ENHO: (cell type enhanced, 95.3 nCPM)
- ENSG00000249240: (cell type enhanced, 60.8 nCPM)
- ENSG00000251357: (cell type enhanced, 4.1 nCPM)
- ENSG00000259066: (cell type enhanced, 4.4 nCPM)
- ENSG00000261130: (cell type enhanced, 1.4 nCPM)
- ENSG00000269547: (cell type enhanced, 1.7 nCPM)
- ENSG00000285082: (cell type enhanced, 414.5 nCPM)
- ENSG00000285920: (group enriched, 5.4 nCPM)
- ENSG00000285953: (cell type enhanced, 9.6 nCPM)
- ENTPD2: (cell type enhanced, 44.3 nCPM)
- ENTREP1: (cell type enhanced, 490.6 nCPM)
- ENTREP3: (cell type enhanced, 9.8 nCPM)
- EPHA6: (group enriched, 312.0 nCPM)
- EPHB1: (cell type enhanced, 293.8 nCPM)
- EPM2A: (cell type enhanced, 147.6 nCPM)
- ERAS: (cell type enhanced, 1.5 nCPM)
- ERBB4: (cell type enhanced, 3533.4 nCPM)
- ERCC5: (group enriched, 25.7 nCPM)
- ERMARD: (cell type enhanced, 37.8 nCPM)
- ETNPPL: (cell type enhanced, 513.6 nCPM)
- EXOSC3: (cell type enhanced, 32.5 nCPM)
- EXOSC4: (cell type enhanced, 4.0 nCPM)
- EYA1: (cell type enhanced, 330.2 nCPM)
- FADS2: (cell type enhanced, 145.0 nCPM)
- FAM107A: (cell type enhanced, 135.9 nCPM)
- FAM167A (family with sequence similarity 167 member A): (cell type enhanced, 32.4 nCPM)
- FAM171A1: (cell type enhanced, 413.6 nCPM)
- FAM171B: (cell type enhanced, 387.8 nCPM)
- FAM180B: (cell type enhanced, 1.3 nCPM)
- FAM181A: (group enriched, 10.1 nCPM)
- FAM181B: (cell type enhanced, 83.6 nCPM)
- FAM184A: (cell type enhanced, 327.2 nCPM)
- FAM240C: (cell type enhanced, 2.2 nCPM)
- FAM43B: (cell type enhanced, 3.9 nCPM)
- FAM47E: (cell type enhanced, 21.0 nCPM)
- FAN1: (cell type enhanced, 39.5 nCPM)
- FAT3: (cell type enhanced, 659.4 nCPM)
- FBXL7: (cell type enhanced, 1436.9 nCPM)
- FEZF2: (cell type enhanced, 8.3 nCPM)
- FGF11: (cell type enhanced, 17.0 nCPM)
- FGF2: (cell type enhanced, 166.7 nCPM)
- FGF22: (cell type enhanced, 5.3 nCPM)
- FGFR3: (cell type enhanced, 527.6 nCPM)
- FIBIN: (cell type enhanced, 26.2 nCPM)
- FIGN: (cell type enhanced, 286.7 nCPM)
- FITM1: (cell type enhanced, 1.7 nCPM)
- FJX1: (cell type enhanced, 24.5 nCPM)
- FKBP2: (cell type enhanced, 35.2 nCPM)
- FLRT2: (cell type enhanced, 429.8 nCPM)
- FMN2: (cell type enhanced, 1312.2 nCPM)
- FMNL2: (cell type enhanced, 1032.3 nCPM)
- FNIP1: (group enriched, 187.2 nCPM)
- FNTB: (cell type enhanced, 51.4 nCPM)
- FOXB1 (forkhead box B1): (cell type enhanced, 10.4 nCPM)
- FOXG1: (cell type enhanced, 57.9 nCPM)
- FOXO6: (cell type enhanced, 2.0 nCPM)
- FPGT: (cell type enhanced, 42.3 nCPM)
- FRMPD2: (cell type enhanced, 115.8 nCPM)
- FRMPD3: (cell type enhanced, 20.6 nCPM)
- FTCDNL1: (cell type enhanced, 89.7 nCPM)
- FUT9: (cell type enhanced, 1171.8 nCPM)
- FXYD1: (group enriched, 115.8 nCPM)
- FXYD7: (cell type enhanced, 10.5 nCPM)
- FYN (FYN proto-oncogene, Src family tyrosine kinase): (cell type enhanced, 707.1 nCPM)
- GABBR1: (cell type enhanced, 293.4 nCPM)
- GABRA2: (cell type enhanced, 448.7 nCPM)
- GABRA4: (cell type enhanced, 36.5 nCPM)
- GABRB1: (cell type enhanced, 1325.8 nCPM)
- GABRG1 (gamma-aminobutyric acid type A receptor subunit gamma1): (cell type enhanced, 158.3 nCPM)
- GALNT15: (cell type enhanced, 69.8 nCPM)
- GALT: (cell type enhanced, 28.7 nCPM)
- GAN: (cell type enhanced, 235.0 nCPM)
- GAREM2: (cell type enhanced, 52.3 nCPM)
- GARNL3: (cell type enhanced, 221.2 nCPM)
- GASK1A: (cell type enhanced, 18.7 nCPM)
- GBGT1: (cell type enhanced, 5.1 nCPM)
- GBP7: (cell type enhanced, 1.8 nCPM)
- GDPD1: (cell type enhanced, 54.3 nCPM)
- GDPD2: (cell type enhanced, 17.4 nCPM)
- GET1: (cell type enhanced, 24.1 nCPM)
- GET4: (group enriched, 25.0 nCPM)
- GFAP: (cell type enriched, 781.6 nCPM)
- GINS3 (GINS complex subunit 3): (cell type enhanced, 232.7 nCPM)
- GJA1 (gap junction protein alpha 1): (cell type enhanced, 470.8 nCPM)
- GLI2: (cell type enhanced, 83.3 nCPM)
- GLI3: (cell type enhanced, 474.3 nCPM)
- GLIS2: (cell type enhanced, 8.0 nCPM)
- GLIS3: (cell type enhanced, 1075.2 nCPM)
- GLUD1: (cell type enhanced, 574.1 nCPM)
- GNA14: (cell type enhanced, 374.8 nCPM)
- GNAO1: (cell type enhanced, 298.3 nCPM)
- GNG10: (cell type enhanced, 11.2 nCPM)
- GOLGA7B: (cell type enhanced, 29.9 nCPM)
- GOLGA8M: (cell type enhanced, 6.6 nCPM)
- GOLGA8N: (cell type enhanced, 7.8 nCPM)
- GOSR2: (cell type enhanced, 29.3 nCPM)
- GP1BB: (cell type enhanced, 15.4 nCPM)
- GPC5: (cell type enhanced, 5171.2 nCPM)
- GPM6A: (cell type enhanced, 5162.2 nCPM)
- GPM6B: (cell type enhanced, 1043.0 nCPM)
- GPR161: (cell type enhanced, 26.7 nCPM)
- GPR173 (G protein-coupled receptor 173): (cell type enhanced, 100.0 nCPM)
- GPR19: (cell type enhanced, 18.0 nCPM)
- GPR37L1: (cell type enhanced, 153.1 nCPM)
- GPRASP3: (cell type enhanced, 19.8 nCPM)
- GPRC5B: (cell type enhanced, 258.2 nCPM)
- GPS2: (cell type enhanced, 35.7 nCPM)
- GRAMD1C: (cell type enhanced, 322.7 nCPM)
- GRAMD2B: (cell type enhanced, 656.8 nCPM)
- GRIA2: (cell type enhanced, 387.7 nCPM)
- GRID1: (cell type enhanced, 320.6 nCPM)
- GRIK4: (cell type enhanced, 128.6 nCPM)
- GRIN2C: (cell type enhanced, 148.6 nCPM)
- GRM3: (group enriched, 512.8 nCPM)
- GSTT2: (cell type enhanced, 4.7 nCPM)
- GSTT2B: (cell type enhanced, 3.5 nCPM)
- GTF2H1: (cell type enhanced, 41.9 nCPM)
- GTF2H4: (cell type enhanced, 9.0 nCPM)
- GTF2IRD2: (cell type enhanced, 18.2 nCPM)
- GYS2: (cell type enhanced, 1.8 nCPM)
- HAGHL: (cell type enhanced, 56.6 nCPM)
- HAUS3: (cell type enhanced, 3.1 nCPM)
- HAUS7 (HAUS augmin like complex subunit 7): (cell type enhanced, 23.2 nCPM)
- HCN3: (cell type enhanced, 2.6 nCPM)
- HDAC8 (histone deacetylase 8): (cell type enhanced, 191.4 nCPM)
- HEPACAM: (cell type enhanced, 265.1 nCPM)
- HEPH: (cell type enhanced, 105.6 nCPM)
- HEPN1: (cell type enhanced, 171.4 nCPM)
- HERC3: (cell type enhanced, 68.2 nCPM)
- HES5: (group enriched, 87.3 nCPM)
- HHAT: (cell type enhanced, 42.2 nCPM)
- HHATL: (cell type enhanced, 59.8 nCPM)
- HHIPL1: (cell type enhanced, 39.4 nCPM)
- HIF3A: (cell type enhanced, 513.3 nCPM)
- HIGD1C: (cell type enhanced, 4.0 nCPM)
- HILPDA: (cell type enhanced, 29.6 nCPM)
- HLA-DOB: (cell type enhanced, 3.3 nCPM)
- HMGCLL1: (cell type enhanced, 96.3 nCPM)
- HMX1: (cell type enhanced, 1.1 nCPM)
- HNRNPL: (cell type enhanced, 57.9 nCPM)
- HOGA1: (cell type enhanced, 23.1 nCPM)
- HPS1: (cell type enhanced, 27.7 nCPM)
- HPSE2 (heparanase 2 (inactive)): (cell type enhanced, 1765.3 nCPM)
- HS2ST1: (cell type enhanced, 241.8 nCPM)
- HSF1: (cell type enhanced, 20.0 nCPM)
- HSF4: (cell type enhanced, 42.4 nCPM)
- HSPA1A: (cell type enhanced, 395.9 nCPM)
- HSPA1B: (group enriched, 179.1 nCPM)
- HSPA1L: (cell type enhanced, 1.5 nCPM)
- HSPB2: (cell type enhanced, 5.4 nCPM)
- HTD2: (group enriched, 9.1 nCPM)
- HYPK: (group enriched, 19.8 nCPM)
- ID3: (cell type enhanced, 122.8 nCPM)
- ID4: (cell type enhanced, 315.8 nCPM)
- IFRD1 (interferon related developmental regulator 1): (cell type enhanced, 82.0 nCPM)
- IFT80: (cell type enhanced, 62.0 nCPM)
- IGDCC3: (cell type enhanced, 39.7 nCPM)
- IGDCC4: (cell type enhanced, 38.1 nCPM)
- IGFN1: (cell type enhanced, 21.6 nCPM)
- IGSF11: (cell type enhanced, 292.9 nCPM)
- IL11RA: (cell type enhanced, 24.6 nCPM)
- IL17D: (cell type enhanced, 96.1 nCPM)
- IL17RC: (cell type enhanced, 29.3 nCPM)
- IL33: (cell type enhanced, 81.6 nCPM)
- INO80B: (cell type enhanced, 4.2 nCPM)
- INO80D: (cell type enhanced, 65.6 nCPM)
- INSYN1: (cell type enhanced, 18.1 nCPM)
- INTS3: (cell type enhanced, 77.6 nCPM)
- INTU: (cell type enhanced, 290.9 nCPM)
- IPO4: (cell type enhanced, 2.3 nCPM)
- IQCJ (IQ motif containing J): (cell type enhanced, 36.0 nCPM)
- IQCK: (cell type enhanced, 227.3 nCPM)
- IRAG1: (cell type enhanced, 183.2 nCPM)
- IRF9: (cell type enhanced, 29.8 nCPM)
- ISY1: (cell type enhanced, 10.2 nCPM)
- ITCH (itchy E3 ubiquitin protein ligase): (cell type enhanced, 103.4 nCPM)
- ITIH4: (cell type enhanced, 29.1 nCPM)
- ITPK1: (cell type enhanced, 64.8 nCPM)
- ITPKB: (cell type enhanced, 373.3 nCPM)
- JAKMIP1: (group enriched, 57.5 nCPM)
- JAKMIP2: (cell type enhanced, 250.4 nCPM)
- JAM2 (junctional adhesion molecule 2): (cell type enhanced, 114.8 nCPM)
- JMJD7 (jumonji domain containing 7): (cell type enhanced, 1.7 nCPM)
- KANSL1: (cell type enhanced, 466.3 nCPM)
- KAT2A: (cell type enhanced, 96.6 nCPM)
- KAT6B: (cell type enhanced, 191.2 nCPM)
- KATNAL2: (cell type enhanced, 129.0 nCPM)
- KBTBD11: (cell type enhanced, 31.5 nCPM)
- KBTBD4: (cell type enhanced, 4.8 nCPM)
- KCNA2: (cell type enhanced, 55.4 nCPM)
- KCND2: (cell type enhanced, 613.8 nCPM)
- KCNE4: (cell type enhanced, 50.6 nCPM)
- KCNE5: (cell type enhanced, 4.7 nCPM)
- KCNJ10: (cell type enhanced, 106.7 nCPM)
- KCNK4: (cell type enhanced, 3.7 nCPM)
- KCNN2: (cell type enhanced, 104.1 nCPM)
- KCNN3: (cell type enhanced, 478.6 nCPM)
- KCNQ2: (cell type enhanced, 20.9 nCPM)
- KCTD11: (cell type enhanced, 2.0 nCPM)
- KCTD15: (cell type enhanced, 68.4 nCPM)
- KCTD7: (cell type enhanced, 29.0 nCPM)
- KDM4A: (cell type enhanced, 26.5 nCPM)
- KIAA0319: (cell type enhanced, 190.9 nCPM)
- KIAA0408: (cell type enhanced, 7.8 nCPM)
- KIAA0930: (cell type enhanced, 261.2 nCPM)
- KIAA1755: (cell type enhanced, 122.7 nCPM)
- KIF21B: (cell type enhanced, 36.2 nCPM)
- KIF7: (cell type enhanced, 27.6 nCPM)
- KLF15: (cell type enhanced, 31.7 nCPM)
- KLHL32: (cell type enhanced, 232.4 nCPM)
- KLKB1: (cell type enhanced, 99.2 nCPM)
- KNDC1: (cell type enhanced, 162.3 nCPM)
- KRABD2: (cell type enhanced, 32.7 nCPM)
- KY (kyphoscoliosis peptidase): (cell type enhanced, 29.0 nCPM)
- KYAT1: (cell type enhanced, 37.9 nCPM)
- L3MBTL1: (cell type enhanced, 23.8 nCPM)
- LAMA1: (cell type enhanced, 214.6 nCPM)
- LAT: (cell type enhanced, 9.0 nCPM)
- LCNL1: (cell type enhanced, 156.6 nCPM)
- LCTL: (cell type enhanced, 4.0 nCPM)
- LENG8: (cell type enhanced, 98.4 nCPM)
- LENG9: (cell type enhanced, 4.6 nCPM)
- LFNG: (cell type enhanced, 46.2 nCPM)
- LGI1: (cell type enhanced, 284.9 nCPM)
- LGI4 (leucine rich repeat LGI family member 4): (cell type enhanced, 125.9 nCPM)
- LHFPL6: (cell type enhanced, 623.4 nCPM)
- LHX2: (cell type enhanced, 72.8 nCPM)
- LIFR: (cell type enhanced, 658.3 nCPM)
- LIX1: (cell type enhanced, 50.7 nCPM)
- LLGL1: (cell type enhanced, 5.9 nCPM)
- LMO3: (cell type enhanced, 401.5 nCPM)
- LPAR4: (cell type enhanced, 19.6 nCPM)
- LRCH4: (cell type enhanced, 23.6 nCPM)
- LRIG1: (cell type enhanced, 586.0 nCPM)
- LRP1B: (cell type enhanced, 4292.7 nCPM)
- LRP3: (cell type enhanced, 21.2 nCPM)
- LRP4: (cell type enhanced, 167.8 nCPM)
- LRP6: (cell type enhanced, 137.0 nCPM)
- LRRC37A2: (cell type enhanced, 23.0 nCPM)
- LRRC3B: (cell type enhanced, 443.4 nCPM)
- LRRC4B (leucine rich repeat containing 4B): (cell type enhanced, 54.1 nCPM)
- LRRC4C: (cell type enhanced, 904.8 nCPM)
- LRRN1: (cell type enhanced, 80.9 nCPM)
- LRRN3: (cell type enhanced, 76.3 nCPM)
- LSAMP (limbic system associated membrane protein): (cell type enhanced, 8316.9 nCPM)
- LSMEM1: (cell type enhanced, 8.3 nCPM)
- LSS: (cell type enhanced, 74.5 nCPM)
- LUC7L2: (cell type enhanced, 216.6 nCPM)
- LY6G5B (lymphocyte antigen 6 family member G5B): (group enriched, 8.8 nCPM)
- LY6G5C: (cell type enhanced, 2.0 nCPM)
- LYNX1: (cell type enhanced, 10.5 nCPM)
- LYPD6 (LY6/PLAUR domain containing 6): (cell type enhanced, 63.2 nCPM)
- MADCAM1: (cell type enhanced, 22.7 nCPM)
- MAML1: (cell type enhanced, 21.2 nCPM)
- MANSC1: (cell type enhanced, 10.9 nCPM)
- MAPK10: (cell type enhanced, 1652.4 nCPM)
- MAPK11: (cell type enhanced, 27.6 nCPM)
- MAPK12 (mitogen-activated protein kinase 12): (cell type enhanced, 31.8 nCPM)
- MAPK4: (cell type enhanced, 388.3 nCPM)
- MAPT: (group enriched, 295.6 nCPM)
- MARF1 (meiosis regulator and mRNA stability factor 1): (cell type enhanced, 38.2 nCPM)
- MASP1: (cell type enhanced, 61.5 nCPM)
- MCRIP1 (MAPK regulated corepressor interacting protein 1): (cell type enhanced, 15.3 nCPM)
- MDC1: (cell type enhanced, 15.3 nCPM)
- MED12L: (cell type enhanced, 470.8 nCPM)
- MED17: (cell type enhanced, 22.5 nCPM)
- MED20: (cell type enhanced, 3.2 nCPM)
- MED22: (cell type enhanced, 7.3 nCPM)
- MEF2B: (cell type enhanced, 14.9 nCPM)
- MEGF10: (cell type enhanced, 300.8 nCPM)
- MEIKIN: (group enriched, 191.0 nCPM)
- MEMO1: (group enriched, 116.5 nCPM)
- MERTK: (cell type enhanced, 223.7 nCPM)
- MFHAS1: (cell type enhanced, 168.3 nCPM)
- MGAT4C: (cell type enhanced, 1383.1 nCPM)
- MGAT5B: (cell type enhanced, 15.7 nCPM)
- MICALL2: (cell type enhanced, 134.8 nCPM)
- MIEF2: (cell type enhanced, 5.4 nCPM)
- MINDY4: (cell type enhanced, 4.0 nCPM)
